Organism: Sus scrofa
Source: Gene Ontology annotations
Aspect: biological process
Evidence codes: IBA biological aspect of ancestor

Genes annotated directly (2):
- TMC1 (transmembrane channel like 1): involved in, IBA
- TMC2 (transmembrane channel like 2): involved in, IBA

GO term: vestibular reflex
A reflex process in which a response to an angular or linear acceleration stimulus begins with an afferent nerve impulse from a receptor in the inner ear and ends with the compensatory action of eye muscles. Signaling never reaches a level of consciousness.
Identifier: GO:0060005
Parent terms: is a reflex
